CPNE1
Homo sapiens, Harmonizome dataset Pathway Commons Protein-Protein Interactions

copine I. Calcium-dependent membrane-binding proteins may regulate molecular events at the interface of the cell membrane and cytoplasm. This gene encodes a calcium-dependent protein that also contains two N-terminal type II C2 domains and an integrin A domain-like sequence in the C-terminus. However, the encoded protein does not contain a predicted signal sequence or transmembrane domains. This protein has a broad tissue distribution and it may function in membrane trafficking. This gene and the gene for RNA binding motif protein 12 overlap at map location 20q11.21. Alternate splicing results in multiple transcript variants encoding different proteins. [provided by RefSeq, Aug 2008] (NCBI Entrez Gene Database, 8904)

Link: http://www.ncbi.nlm.nih.gov/gene/8904
Set type: interacting protein
Association: protein-protein associations from low-throughput or high-throughput protein-protein interaction data
Measurement: association by data aggregation

Genes (1081):
AARS1, ABCF1, ABO, ABR, ABRAXAS1, ABRAXAS2, ACACA, ACAP2, ACLY, ACOT11, ACOT13, ACTB, ACTBL2, ACTC1, ACTG1, ACTG2, ACTN1, ACTN4, ACTR3, ADAM10, ADRM1, AFDN, AGK, AHNAK, AIDA,
AIMP2, AKR1C1, AKT1S1, ALB, ALDH1B1, ALDOA, ALYREF, ANKRD11, ANP32B, ANXA1, ANXA11, ANXA2, ANXA3, ANXA4, ANXA5, ANXA6, ANXA7, ANXA9, AP1G1, AP1M2, AP2A1, AP2A2, AP2B1, AP2M1, AP3B2,
AP3D1, AP3S1, APOBEC3C, ARAP1, ARCN1, ARF1, ARF4, ARF5, ARF6, ARHGAP17, ARHGAP21, ARHGAP35, ARHGAP8, ARHGEF1, ARHGEF10L, ARHGEF11, ARHGEF12, ARHGEF6, ARHGEF7, ARL1, ARL2, ARL6IP1, ARL8A, ARPC3, ARPC4,
ARPC5L, ARR3, ARRB1, ARRB2, ASAH1, ASPSCR1, ATG5, ATG7, ATM, ATP5F1A, ATP5F1B, ATP5F1C, ATP6V0C, ATP6V0D1, ATP6V1A, ATP6V1B2, ATP6V1C1, ATP6V1C2, ATP6V1D, ATP6V1E1, ATP6V1G1, ATP6V1H, BABAM1, BABAM2, BAG2,
BAG3, BAG5, BAG6, BARD1, BAZ1A, BAZ1B, BCAP29, BCAP31, BCCIP, BCLAF1, BCOR, BET1, BIN1, BLOC1S5, BLOC1S6, BMP2K, BOLA2, BRCC3, BROX, BSN, BUB3, BZW2, C1QBP, CAB39, CACYBP,
CADPS2, CALM1, CALR, CAMK2D, CAND1, CANX, CAP1, CAPN1, CAPZA1, CAPZA2, CAPZB, CASK, CBX3, CCDC22, CCDC50, CCNA2, CCND1, CCT2, CCT4, CCT5, CCT6A, CD44, CD46, CD81, CD9,
CDC42, CDC42BPB, CDC5L, CDIPT, CDK1, CDK13, CDK3, CDK4, CDK5, CDK7, CELF2, CENPF, CENPV, CFL1, CHD3, CHD4, CHMP1A, CHMP1B, CHMP2A, CHMP4B, CHMP5, CHP1, CHUK, CISD2, CKAP5,
CLDN3, CLIC1, CLIC2, CLIC5, CLNS1A, CLTA, CLTB, CLTC, CNN2, CNOT1, CNPY3, COG3, COG4, COMMD3, COMT, COPB1, COPB2, COPE, COPG1, COPRS, COPS2, COPZ1, CORO1B, CORO1C, CPNE3,
CPNE4, CPSF6, CPSF7, CSE1L, CSK, CSN2, CSNK1A1, CSNK1A1L, CSNK2A1, CSNK2A2, CSNK2B, CTNNA1, CTNNB1, CTNND1, CTPS1, CTTN, CUL5, DAB2, DBN1, DCD, DCTN2, DCTN3, DDX1, DDX18, DDX3X,
DDX47, DDX5, DDX6, DGKE, DGKK, DGKQ, DGKZ, DHX15, DHX30, DIAPH1, DIDO1, DIMT1, DKC1, DLD, DNAJB1, DNM2, DNMBP, DOCK1, DOCK5, DOCK6, DPY30, DST, DUSP3, DYNC1H1, DYNC1I2,
DYNC1LI1, DYNC1LI2, ECPAS, ECSIT, EEF1A1, EEF1A2, EEF1B2, EEF2, EFTUD2, EHD1, EHD4, EIF2AK4, EIF2B1, EIF2B2, EIF2B3, EIF2B4, EIF2B5, EIF2D, EIF2S3, EIF3B, EIF3F, EIF3K, EIF4A1, EIF4B, EIF4H,
EIF5, EIF5B, ELAVL1, ELMO3, EMG1, EML4, ENO1, EPB41, EPB41L2, EPB41L3, EPHA2, EPN1, EPS15, EPS8, EPS8L2, EPS8L3, ERGIC1, ERGIC3, ERH, ERLIN1, ERLIN2, ERP44, ESYT1, ESYT2, EXOC1,
EXOC2, EXOC3, EXOC4, EXOC5, EXOC6, EXOC7, EXOC8, EZR, F7, FARSB, FASN, FAU, FBL, FDFT1, FEN1, FERMT3, FGD4, FLNA, FLNB, FLNC, FLOT1, FLOT2, FN1, FNBP1L, FRMPD3,
FSCN1, FUS, G3BP1, G3BP2, G6PD, GAA, GALE, GAPDH, GAR1, GART, GBF1, GDI2, GET4, GIGYF2, GLRX3, GLUD1, GLYR1, GMPS, GNA11, GNAI1, GNAI2, GNAI3, GNAS, GNB1, GOLIM4,
GOLPH3, GOPC, GOSR1, GOSR2, GPRC5A, GRB2, GRIPAP1, GSK3B, GSN, GSTK1, GSTO1, GTPBP4, H1-1, H1-10, H1-2, H1-5, H2AC1, H2AC21, H2AX, H2AZ2, H2BC11, H2BC12L, H2BC17, HADHA, HCFC1,
HDAC1, HDAC2, HGS, HLA-A, HLA-B, HLA-C, HMGA1, HMGB1, HMGB2, HNRNPA0, HNRNPA1, HNRNPC, HNRNPD, HNRNPDL, HNRNPF, HNRNPH1, HNRNPH2, HNRNPK, HNRNPM, HNRNPR, HNRNPU, HOOK1, HSP90AB1, HSPA1B, HSPA1L,
HSPA5, HSPA6, HSPA8, HSPG2, HTATSF1, HTT, IDI1, IFIT5, IGF2BP1, IGF2BP3, IGF2R, ILF3, ILK, ILKAP, IMPDH2, IPCEF1, IPO4, IPO5, IPO7, IQGAP1, IQGAP2, IQGAP3, IST1, ITGA2, ITGA3,
ITGA4, ITGA5, ITGA6, ITGAV, ITGB1, ITGB4, JAK1, KANK2, KARS1, KCNAB1, KIDINS220, KIF1A, KIF20B, KIF2A, KIF4A, KIF5B, KIFC1, KLC1, KLC2, KLC4, KPNA2, KPNB1, KRT1, KRT10, KRT18,
KRT2, KRT31, KRT5, LAMP1, LASP1, LBR, LCP1, LDHA, LDHB, LEO1, LGALS1, LGMN, LGR5, LIG4, LIMA1, LIN7C, LMO7, LRBA, LRCH4, LRP10, LRP11, LRRC57, LRRC59, LRRFIP1, LSM12,
MACF1, MAD2L1, MAGED2, MAP1B, MAP2K1, MAP2K3, MAP2K4, MAP3K1, MAP3K14, MAP3K7, MAP4, MAPK1, MAPK14, MAPK3, MAPK7, MAPK8, MAPK8IP3, MAPKAPK3, MAPRE1, MARCKSL1, MARK2, MCM2, MCM3, MCM6, MDH2,
MDN1, MOB1A, MOSPD2, MPP1, MRPL13, MRPS23, MRPS28, MRPS34, MRPS6, MRTO4, MSN, MTOR, MVP, MX1, MYCBP, MYH10, MYH14, MYH9, MYL12A, MYL12B, MYL4, MYL6, MYL6B, MYO1C, MYO1D,
MYO7B, MYOCD, MYOF, NAA10, NAA15, NACA, NAE1, NAP1L1, NAPA, NAPG, NARS1, NAT10, NCAPG, NCBP1, NDUFA2, NDUFA5, NDUFA9, NDUFS3, NDUFV2, NECAP2, NHP2, NIBAN2, NKTR, NOLC1, NONO,
NOP10, NOP53, NOP56, NOP58, NPM1, NRAS, NRBP1, NRDC, NRF1, NSF, NSMCE3, NSUN2, NUCLEOLIN, NUDC, NUP155, NUP205, NUP210, NUP50, OLA1, OSBP, OSBPL10, P4HB, PA2G4, PABPC1, PABPC3,
PABPC4, PAFAH1B2, PAICS, PAK5, PCNA, PDAP1, PDCD10, PDCD4, PDCD5, PDCD6, PDCD6IP, PDE4D, PDHB, PDIA6, PDLIM5, PDS5A, PDS5B, PELP1, PFAS, PFKFB3, PFKL, PFKP, PGAM5, PGK1, PHB1,
PHB2, PHGDH, PHKA2, PI4KA, PICALM, PIK3C2A, PIK3C2B, PIK3R1, PIN1, PITPNA, PITPNB, PITPNM2, PKM, PKN2, PLA2G4A, PLA2G4B, PLEC, PLEK2, PLEKHA2, PLEKHA5, PLEKHA7, PLEKHF2, PLEKHG3, PLEKHH1, PLIN3,
PLS1, PLXNB2, POLR1A, POLR1B, POLR1C, POLR1F, POLR2C, POLR2E, POTEKP, PPIA, PPID, PPM1A, PPM1B, PPP1CA, PPP1CB, PPP1R12A, PPP1R7, PPP1R9B, PPP2CA, PPP2R1A, PPP4R3A, PPP5C, PRAF2, PRDX3, PRDX6,
PRKAB1, PRKAG1, PRKAR2A, PRKCB, PRKCD, PRKDC, PRMT1, PRMT5, PRP4K, PRPF19, PRPF4, PRPS2, PRRC1, PSEN1, PSMA2, PSMA5, PSMA6, PSMB1, PSMB2, PSMB3, PSMB5, PSMC6, PSMD11, PSMD13, PSMG1,
PSMG2, PTBP1, PTGES3, PTGFRN, PTK2, PTP4A1, PTPN1, PUF60, PYGB, QARS, QKI, RAB10, RAB11A, RAB11B, RAB11FIP5, RAB13, RAB14, RAB17, RAB18, RAB19, RAB1A, RAB21, RAB23, RAB2A, RAB33B,
RAB35, RAB3GAP1, RAB43, RAB5A, RAB5B, RAB5C, RAB6A, RAB7A, RAB8A, RAB9A, RABAC1, RABEP1, RABL3, RABL6, RAC1, RAC2, RACGAP1, RACK1, RAE1, RALA, RALB, RALY, RAN, RANBP1, RANBP17,
RANGAP1, RAP1A, RAP1B, RAP1GDS1, RAP2B, RAPGEF4, RASL11A, RBBP4, RBM10, RBM12, RBX1, RCC1, RCC2, RDX, RFC4, RHEB, RHOA, RHOC, RHOG, RHOT1, RHOT2, RIF1, RIMS1, RINT1, RMND1,
RNH1, RPA1, RPA2, RPL10A, RPL11, RPL12, RPL13A, RPL14, RPL15, RPL18, RPL19, RPL21, RPL22, RPL23A, RPL24, RPL26, RPL27A, RPL28, RPL29, RPL3, RPL30, RPL31, RPL35, RPL35A, RPL36,
RPL4, RPL5, RPL6, RPL7, RPL7A, RPL8, RPLP0, RPLP1, RPLP2, RPN1, RPN2, RPRD1B, RPS10, RPS13, RPS15, RPS16, RPS17, RPS19, RPS23, RPS24, RPS25, RPS26, RPS3, RPS3A, RPS4X,
RPS6, RPS6KA5, RPS7, RPS8, RRAS2, RSF1, RSU1, RTCB, RTN3, RTRAF, RUVBL2, S100A9, SACM1L, SAG, SAMHD1, SAR1A, SARNP, SCAMP1, SCAMP2, SCAMP3, SCARB2, SCFD1, SCFD2, SCP2, SCRIB,
SCYL2, SDC3, SDF4, SDHA, SEC22B, SEC23A, SEC23B, SEC24C, SEC31A, SEC61A1, SEC61B, SEL1L, SEPTIN10, SEPTIN11, SEPTIN14, SEPTIN2, SEPTIN7, SEPTIN8, SEPTIN9, SERBP1, SET, SF1, SF3A3, SF3B1, SF3B2,
SF3B3, SFPQ, SFT2D3, SGK3, SHB, SIGMAR1, SIPA1, SKIL, SKP1, SLC25A1, SLC25A33, SLC30A9, SLC3A2, SLK, SMAD2, SMAD4, SMAP2, SMC1A, SMC2, SMC3, SMC4, SMCHD1, SNAP23, SND1, SNF8,
SNPH, SNRNP70, SNRPA, SNRPB, SNRPD1, SNRPD2, SNRPD3, SNRPE, SNU13, SNX1, SNX12, SNX13, SNX14, SNX2, SNX3, SNX4, SNX5, SPECC1L, SPIN1, SPIN3, SPINDOC, SPTAN1, SPTBN1, SRI, SRP14,
SRP54, SRP68, SRP72, SRPK2, SRRM2, SRSF1, SRSF3, SRSF9, SSB, SSBP1, SSRP1, SSU72, ST13, STAG1, STAM, STAMBPL1, STARD10, STARD5, STAT1, STAT3, STEAP3, STIP1, STK3, STK38, STOM,
STOML2, STON2, STX12, STX16, STX17, STX18, STX3, STX4, STX5, STXBP2, STXBP3, SUB1, SUMO2, SUPT5H, SWAP70, SYK, SYNCRIP, SYNE2, SYNJ2BP, TAB1, TAGLN2, TAP1, TAP2, TARS1, TBC1D4,
TCOF1, TEC, TFAM, TFRC, TGM2, THNSL1, THRAP3, TIMM13, TJP1, TJP2, TK1, TKT, TLN1, TLN2, TM9SF1, TMED10, TMOD3, TMPO, TNFAIP8, TOM1, TP53BP2, TPD52, TPM3, TPR, TPX2,
TRAP1, TRAPPC3, TRAPPC4, TRIM24, TRIM28, TRPV4, TRRAP, TTC9C, TTLL12, TUBA1A, TUBA1C, TUBA3C, TUBA4A, TUBA8, TUBB2A, TUBB3, TUBB4A, TUBB4B, TUBB6, TXLNA, TXLNG, U2AF1, UBA3, UBA52, UBB,
UBC, UBE2L3, UBE2M, UBE2N, UBE2O, UBR5, UCHL3, UHRF1, UIMC1, ULK3, UNC93B1, URGCP, USE1, USH1C, USP15, USP39, USP8, USP9X, VAC14, VAMP3, VAMP7, VAMP8, VAPA, VAPB, VASP,
VAV2, VCL, VCP, VIM, VIPAS39, VPS16, VPS18, VPS25, VPS26A, VPS28, VPS29, VPS33A, VPS33B, VPS35, VPS36, VPS37B, VPS4A, VPS4B, VPS51, VSNL1, VTA1, VTI1A, WASF2, WASHC2A, WASHC2C,
WASHC3, WASHC4, WASL, WDR26, WDR48, WDR77, WEE1, WTAP, XPO1, XPO4, XPO7, XPOT, XRCC5, XRCC6, YBX1, YBX3, YES1, YTHDF2, YWHAB, YWHAE, YWHAG, YWHAH, YWHAQ, YWHAZ, ZFPL1,
ZFYVE1, ZRANB2, ZW10, ZWILCH, ZWINT, ZYX
